Set: alpha linolenic acid metabolism
Species: Homo sapiens
Database: Harmonizome dataset KEGG Pathways
Description: The chemical reactions and pathways involving alpha-linolenic acid, an unsaturated omega-6 fatty acid that has the molecular formula C18H32O2. (Gene Ontology, GO_0036109)
Set type: pathway
Association: protein-pathway associations from curated pathways
Measurement: association by literature curation

Genes (15):
PLA2G12B, ACOX1, FADS2, PLA2G2A, PLA2G3, PLA2G2F, PLA2G4A, PLA2G1B, PLA2G6, PLA2G12A, PLA2G2E, PLA2G2D, ACOX3, PLA2G5, PLA2G10
